# RMND5A

Organism: Homo sapiens
Source: Enrichr library huMAP
Set type: proteins that physically interact with the named protein or belong to its complex
Resource: http://proteincomplexes.org/

Genes (11):
- TENT4A (terminal nucleotidyltransferase 4A)
- ARMC8 (armadillo repeat containing 8)
- ZCCHC2 (zinc finger CCHC-type containing 2)
- HBP1 (HMG-box transcription factor 1)
- ZCCHC14 (zinc finger CCHC-type containing 14)
- MKLN1 (muskelin 1)
- WARS2 (tryptophanyl tRNA synthetase 2, mitochondrial)
- RANBP10 (RAN binding protein 10)
- YPEL5 (yippee like 5)
- ZMYND19 (zinc finger MYND-type containing 19)
- MAEA (macrophage erythroblast attacher, E3 ubiquitin ligase)
